vitamin binding
Homo sapiens, Gene Ontology annotations

Binding to a vitamin, one of a number of unrelated organic substances that occur in many foods in small amounts and that are necessary in trace amounts for the normal metabolic functioning of the body.

Identifier: GO:0019842
Parent terms: is a small molecule binding
Child terms with annotated genes: vitamin D binding (3); folic acid binding (10); vitamin E binding (4); biotin binding (5); retinal binding (11); retinol binding (9); thiamine binding (1); thiamine pyrophosphate binding (8); phosphopantetheine binding (1); L-ascorbic acid binding (17); cobalamin binding (7); vitamin B6 binding (57)
Aspect: molecular function
Evidence codes: IBA biological aspect of ancestor; IDA direct assay

Genes annotated directly (3):
- PANK3 (pantothenate kinase 3): enables, IDA (has input pantothenate) PMID:27555321
- PYGL (glycogen phosphorylase L): enables, IDA PMID:12204691
- GGCX (gamma-glutamyl carboxylase): enables, IBA

Further genes annotated to more specific terms (129):
- AADAT (aminoadipate aminotransferase)
- ABAT (4-aminobutyrate aminotransferase)
- ABCA4 (ATP binding cassette subfamily A member 4)
- ACACB (acetyl-CoA carboxylase beta)
- ACCS (1-aminocyclopropane-1-carboxylate synthase homolog (inactive))
- ACCSL (1-aminocyclopropane-1-carboxylate synthase homolog (inactive) like)
- ADH4 (alcohol dehydrogenase 4 (class II), pi polypeptide)
- ADH7 (alcohol dehydrogenase 7 (class IV), mu or sigma polypeptide)
- AFM (afamin)
- AGXT (alanine--glyoxylate aminotransferase)
- AGXT2 (alanine--glyoxylate aminotransferase 2)
- ALAS1 (5'-aminolevulinate synthase 1)
- ALAS2 (5'-aminolevulinate synthase 2)
- ALB (albumin)
- ALDH1A2 (aldehyde dehydrogenase 1 family member A2)
- CBLIF (cobalamin binding intrinsic factor)
- CBS (cystathionine beta-synthase)
- CD320 (CD320 molecule)
- CISD1 (CDGSH iron sulfur domain 1)
- CSAD (cysteine sulfinic acid decarboxylase)
- CTH (cystathionine gamma-lyase)
- CYP27C1 (cytochrome P450 family 27 subfamily C member 1)
- CYP2R1 (cytochrome P450 family 2 subfamily R member 1)
- CYP2W1 (cytochrome P450 family 2 subfamily W member 1)
- DDC (dopa decarboxylase)
- DHFR (dihydrofolate reductase)
- DHTKD1 (dehydrogenase E1 and transketolase domain containing 1)
- EGLN1 (egl-9 family hypoxia inducible factor 1)
- EGLN2 (egl-9 family hypoxia inducible factor 2)
- EGLN3 (egl-9 family hypoxia inducible factor 3)
- ETNPPL (ethanolamine-phosphate phospho-lyase)
- FASN (fatty acid synthase)
- FOLR1 (folate receptor alpha)
- FOLR2 (folate receptor beta)
- FOLR3 (folate receptor gamma)
- FTCD (formimidoyltransferase cyclodeaminase)
- FTCDNL1 (formiminotransferase cyclodeaminase N-terminal like)
- GAD1 (glutamate decarboxylase 1)
- GAD2 (glutamate decarboxylase 2)
- GADL1 (GAD like acidic amino acid decarboxylase 1)
- GC (GC vitamin D binding protein)
- GCAT (glycine C-acetyltransferase)
- GLDC (glycine decarboxylase)
- GOT1 (glutamic-oxaloacetic transaminase 1)
- GOT1L1 (glutamic-oxaloacetic transaminase 1 like 1)
- GOT2 (glutamic-oxaloacetic transaminase 2)
- GPT (glutamic--pyruvic transaminase)
- GPT2 (glutamic--pyruvic transaminase 2)
- HACL1 (2-hydroxyacyl-CoA lyase 1)
- HACL2 (2-hydroxyacyl-CoA lyase 2)
- HDC (histidine decarboxylase)
- HLCS (holocarboxylase synthetase)
- KYAT1 (kynurenine aminotransferase 1)
- KYAT3 (kynurenine aminotransferase 3)
- KYNU (kynureninase)
- LRAT (lecithin retinol acyltransferase)
- MCCC1 (methylcrotonyl-CoA carboxylase subunit 1)
- MMAB (metabolism of cobalamin associated B)
- MMUT (methylmalonyl-CoA mutase)
- MOCOS (molybdenum cofactor sulfurase)
- MTARC1 (mitochondrial amidoxime reducing component 1)
- MTARC2 (mitochondrial amidoxime reducing component 2)
- MTHFS (methenyltetrahydrofolate synthetase)
- MTR (5-methyltetrahydrofolate-homocysteine methyltransferase)
- NFS1 (NFS1 cysteine desulfurase)
- NPC1L1 (NPC1 like intracellular cholesterol transporter 1)
- OAT (ornithine aminotransferase)
- OGDH (oxoglutarate dehydrogenase)
- OGDHL (oxoglutarate dehydrogenase L)
- OGFOD1 (2-oxoglutarate and iron dependent oxygenase domain containing 1)
- OGFOD2 (2-oxoglutarate and iron dependent oxygenase domain containing 2)
- OGFOD3 (2-oxoglutarate and iron dependent oxygenase domain containing 3)
- OPN3 (opsin 3)
- OPN4 (opsin 4)
- OPN5 (opsin 5)
- P3H1 (prolyl 3-hydroxylase 1)
- P3H2 (prolyl 3-hydroxylase 2)
- P3H3 (prolyl 3-hydroxylase 3)
- P4HA1 (prolyl 4-hydroxylase subunit alpha 1)
- P4HA2 (prolyl 4-hydroxylase subunit alpha 2)
- P4HA3 (prolyl 4-hydroxylase subunit alpha 3)
- P4HTM (prolyl 4-hydroxylase, transmembrane)
- PC (pyruvate carboxylase)
- PCCA (propionyl-CoA carboxylase subunit alpha)
- PDXDC1 (pyridoxal dependent decarboxylase domain containing 1)
- PDXDC2P (pyridoxal dependent decarboxylase domain containing 2, pseudogene)
- PDXK (pyridoxal kinase)
- PHYH (phytanoyl-CoA 2-hydroxylase)
- PHYKPL (5-phosphohydroxy-L-lysine phospho-lyase)
- PLOD1 (procollagen-lysine,2-oxoglutarate 5-dioxygenase 1)
- PLOD2 (procollagen-lysine,2-oxoglutarate 5-dioxygenase 2)
- PLOD3 (procollagen-lysine,2-oxoglutarate 5-dioxygenase 3)
- PLPBP (pyridoxal phosphate binding protein)
- PNPO (pyridoxamine 5'-phosphate oxidase)
- PSAT1 (phosphoserine aminotransferase 1)
- PYGB (glycogen phosphorylase B)
- PYGM (glycogen phosphorylase, muscle associated)
- RBP1 (retinol binding protein 1)
- RBP2 (retinol binding protein 2)
- RBP3 (retinol binding protein 3)
- RBP4 (retinol binding protein 4)
- RGR (retinal G protein coupled receptor)
- RHO (rhodopsin)
- RLBP1 (retinaldehyde binding protein 1)
- SCLY (selenocysteine lyase)
- SDS (serine dehydratase)
- SDSL (serine dehydratase like)
- SEC14L2 (SEC14 like lipid binding 2)
- SGPL1 (sphingosine-1-phosphate lyase 1)
- SHMT1 (serine hydroxymethyltransferase 1)
- SHMT2 (serine hydroxymethyltransferase 2)
- SLC19A1 (solute carrier family 19 member 1)
- SPTLC1 (serine palmitoyltransferase long chain base subunit 1)
- SPTLC2 (serine palmitoyltransferase long chain base subunit 2)
- SPTLC3 (serine palmitoyltransferase long chain base subunit 3)
- SRR (serine racemase)
- TAT (tyrosine aminotransferase)
- TCN1 (transcobalamin 1)
- TCN2 (transcobalamin 2)
- THNSL2 (threonine synthase like 2)
- TKT (transketolase)
- TKTL1 (transketolase like 1)
- TKTL2 (transketolase like 2)
- TPK1 (thiamin pyrophosphokinase 1)
- TTPA (alpha tocopherol transfer protein)
- TYMS (thymidylate synthetase)
- UBB (ubiquitin B)
- UROS (uroporphyrinogen III synthase)
- VDR (vitamin D receptor)
